Organism: Homo sapiens
Source: Harmonizome dataset Roadmap Epigenomics Histone Modification Site Profiles
Set type: histone modification site profile
Association: gene-histone modification site profile associations by modification of histone near gene in cell or tissue
Measurement: histone DNA-binding by ChIP-seq

Genes (2167):
A1BG-AS1, AADAT, AAMDC, AARSD1, ABCA1, ABCA12, ABCA15P, ABCA17P, ABCA3, ABCB4, ABCC8, ABCG2, ABHD1, ABHD17C, ABHD18, ABHD4, ABI3, ABI3BP, ABITRAM, ABLIM3, ABO, ACAD10, ACADL, ACCS, ACER3,
ACHE, ACOT12, ACOT4, ACOT7, ACOX1, ACOXL, ACP1, ACP6, ACSF2, ACSL6, ACTG2, ACTL6B, ACTL7A, ACTN2, ACTR6, ACVR1C, ACYP1, ADAM19, ADAM23, ADAMTS16, ADAMTS18, ADAMTS19, ADAMTS2, ADAMTS20, ADAMTS8,
ADAMTSL3, ADAP2, ADARB2, ADCK1, ADCY1, ADCY5, ADCY8, ADCYAP1R1, ADD2, ADGRA1, ADGRD1, ADGRF1, ADGRG2, ADGRG5, ADGRG6, ADGRV1, ADIG, ADIPOR1, ADO, ADPGK, ADPRH, ADRA1A, ADRA1D, ADRA2C, ADRB2,
AFF2, AGFG2, AGGF1, AGK, AGL, AGMAT, AGPAT5, AGPS, AGR2, AGRP, AGT, AGTR1, AHCTF1, AHCYL1, AIFM2, AIG1, AJAP1, AK5, AK7, AK8, AKAIN1, AKAP10, AKAP12, AKAP8L, AKR1B10,
AKR1E2, AKR7A2, AKR7A3, ALDH1A2, ALDH1A3, ALDH1L2, ALDH5A1, ALG6, ALK, ALKAL2, ALKBH5, ALOX12, ALOX15, ALOX5, ALOX5AP, ALPK2, ALPK3, ALS2, ALX1, ALX4, AMDHD1, AMFR, AMIGO1, AMIGO3, AMZ2,
ANAPC10, ANG, ANGPT2, ANK1, ANK3, ANKH, ANKK1, ANKRD10, ANKRD18B, ANKRD18DP, ANKRD2, ANKRD26, ANKRD27, ANKRD29, ANKRD31, ANKRD33, ANKRD34C, ANKRD36BP2, ANKRD42, ANKRD46, ANKRD6, ANKS1B, ANLN, ANO1, ANO4,
ANO5, AOPEP, AP1B1P1, AP1S3, AP3M2, AP5S1, APBB1IP, APBB2, APCDD1, APH1A, APOB, APOBEC3D, APOBEC3F, APOBEC3G, APP, APTX, AQP11, ARFGEF2, ARFGEF3, ARG2, ARHGAP12, ARHGAP22, ARHGAP24, ARHGAP26, ARHGAP36,
ARHGAP6, ARHGEF19, ARHGEF37, ARHGEF38, ARHGEF7, ARL6IP1, ARMC10, ARMC3, ARMC5, ARMH4, ARNT2, ARPC1B, ARPC5, ARPIN, ARPIN-AP3S2, ARRDC1, ARSA, ART3, ART5, ASAH2B, ASB13, ASB8, ASCC1, ASCL1, ASNS,
ASNSD1, ASPHD1, ASRGL1, ASXL3, ATAD5, ATCAY, ATF6B, ATG16L2, ATIC, ATL1, ATL2, ATOH1, ATOH7, ATP10D, ATP1A3, ATP1B2, ATP2A2, ATP2C2, ATP4B, ATP5MC2, ATP5ME, ATP5MJ, ATP5PD, ATP6V0A1, ATP6V0A4,
ATP6V1C2, ATP6V1E1, ATP7B, ATP8A1, ATP8A2, ATP8B1, ATP8B3, ATP9A, ATPAF2, ATXN8OS, AUH, AVPR1B, AVPR2, B3GALT5, B3GAT1, B3GLCT, B3GNT8, B4GALNT3, B9D2, BAALC, BACC1, BACE2, BAG1, BASP1, BASP1-AS1,
BASP1P1, BATF3, BBS4, BCAS3, BCAS4, BCL11A, BCL2, BCL2L11, BCL6B, BCL9, BCO1, BCRP3, BDNF-AS, BEAN1, BEGAIN, BEND3, BEND6, BEX1, BEX2, BHMT, BICD1, BICDL1, BIK, BIRC5, BIVM,
BLVRB, BMAL2, BMP3, BMP7, BMP8A, BMP8B, BMPER, BOC, BOLA3, BOLA3-DT, BOLL, BORCS6, BPI, BRD8, BRD9, BRICD5, BRME1, BRPF1, BRWD1-AS1, BSPRY, BTBD1, BTBD10, BTBD9, BTC, BUB1B,
BUD13, C10orf105, C10orf53, C10orf88, C12orf42, C14orf39, C15orf40, C15orf61, C16orf46, C18ORF21, C18orf63, C19orf73, C1orf115, C1orf21, C1orf54, C1orf87, C1QTNF2, C1QTNF3, C1RL, C2CD4A, C2CD4C, C2orf72, C3orf52, C3orf62, C3orf80,
C4orf36, C4orf46, C6orf118, C6orf141, C8orf33, C8orf48, C8orf74, C9orf50, C9orf85, CA11, CA13, CA14, CA2, CA6, CA7, CA8, CA9, CABIN1, CABYR, CACNA1D, CACNA2D1, CACNB2, CACTIN-AS1, CADPS2, CALB1,
CALCA, CAMK4, CAPG, CAPNS1, CARD10, CARD11, CARNMT1, CASC2, CASD1, CASP8, CASQ1, CATSPERE, CBFA2T3, CBLL1, CBLN1, CBY1, CC2D1A, CCBE1, CCDC122, CCDC124, CCDC13, CCDC15, CCDC150, CCDC163, CCDC170,
CCDC175, CCDC184, CCDC3, CCDC43, CCDC62, CCDC81, CCDC83, CCDC85A, CCDC93, CCKBR, CCL2, CCL24, CCN3, CCNA1, CCNB1, CCNDBP1, CCNE1, CCNE2, CCNI2, CCNO, CCNYL1, CCR10, CCRL2, CCSAP, CCSER1,
CCSER2, CD109, CD276, CD300LF, CD300LG, CD320, CD38, CD40, CD47, CD55, CD58, CD70, CD8A, CDC14B, CDC20B, CDC23, CDC25C, CDC42EP4, CDC42EP5, CDCP2, CDH11, CDH17, CDH18, CDH24, CDHR2,
CDHR4, CDHR5, CDK13, CDK18, CDK5RAP1, CDKL2, CDKN3, CDO1, CDR2, CDRT15P3, CDS1, CDYL2, CEACAM1, CEBPA, CEBPG, CECR3, CELF4, CELF6, CELSR3, CEMIP, CENATAC, CENPH, CENPM, CENPN, CENPO,
CENPV, CEP104, CEP131, CEP290, CEP295, CEP41, CEP43, CERKL, CES4A, CETP, CFAP100, CFAP119, CFAP144, CFAP161, CFAP210, CFAP276, CFAP43, CFAP44, CFAP45, CFAP53, CFAP58, CFAP69, CFAP74, CFAP77, CFAP90,
CFAP91, CFAP92, CFAP95, CFLAR-AS1, CFTR, CGNL1, CGREF1, CH25H, CHCHD6, CHEK1, CHEK2, CHGB, CHI3L2, CHMP5, CHN1, CHN2, CHP2, CHPT1, CHRDL2, CHRNA1, CHRNA5, CHRNA7, CHRNB4, CHST11, CHST4,
CHST6, CHST8, CHST9, CHUK, CIAO3, CIBAR2, CIMAP3, CIMIP2B, CIMIP5, CIMIP6, CINP, CIPC, CISD2, CIT, CITED1, CKAP2L, CLDN11, CLDN19, CLDN20, CLDN3, CLDN6, CLEC16A, CLGN, CLIP1, CLIP3,
CLN8, CLNS1A, CLSTN3, CLUL1, CLVS1, CLVS2, CLXN, CLYBL, CMC2, CMPK2, CMTM3, CMYA5, CNBP, CNKSR2, CNNM1, CNNM2, CNPY1, CNR2, CNRIP1, CNTFR, CNTLN, CNTN1, CNTN4, CNTN5, CNTNAP2,
CNTNAP5, COA5, COCH, COL15A1, COL21A1, COL25A1, COL26A1, COL4A3, COL4A4, COL6A5, COL9A3, COLEC12, COLGALT2, COMMD10, COMMD9, COPZ2, COQ4, COQ8A, CORO1A, CORT, COX5B, CPEB1, CPNE5, CPNE8, CPOX,
CPQ, CPSF4L, CPT1B, CPT2, CPVL, CR1, CR2, CRABP1, CRABP2, CRACR2A, CRADD, CREBBP, CREG2, CRELD1, CRH, CRIM1, CRIP3, CRMA, CRMP1, CRPPA, CRTAC1, CRYBG1, CRYBG2, CS, CSDC2,
CSF2RB, CSRP2, CST3, CST6, CST9, CSTF2T, CT62, CTBS, CTC1, CTDSPL, CTNNA2, CTNNAL1, CTNND2, CTSO, CTU2, CTXN2, CWF19L1, CWH43, CXCL1, CXCL2, CXCL3, CXCL5, CXCL6, CXCR4, CYB561,
CYB561A3, CYB561D1, CYB5R1, CYB5R2, CYBRD1, CYP11A1, CYP24A1, CYP26A1, CYP2J2, CYP2S1, CYP2U1, CYP3A5, CYP4V2, CYP4X1, CYP51A1, CYP7B1, CYTH3, CYYR1, DAAM2, DACH1, DACH2, DACT2, DAPL1, DBX1, DBX2,
DCAF10, DCHS1, DCLK1, DCLK2, DCLRE1A, DCPS, DCTN5, DDHD1, DDIT4L, DDN, DDX19A, DDX19B, DDX24, DDX25, DDX56, DEGS2, DENND1A, DENND1B, DENND2C, DENND6A, DENR, DEPDC5, DEUP1, DFFB, DGCR5,
DGKG, DGKZ, DHCR7, DHH, DHRS4, DHRSX, DHTKD1, DHX30, DHX32, DHX38, DHX40, DHX57, DHX8, DICER1, DIP2A, DIP2C, DIPK1A, DIPK1B, DIPK2A, DIRAS3, DIRC3, DIS3L, DIS3L2, DISC1, DKK1,
DLEU7, DLG5, DLGAP1, DLL1, DLL3, DLX6, DMAC2L, DMC1, DMRT1, DMRT3, DNAAF1, DNAH11, DNAH6, DNAH8, DNAJB5, DNAJC11, DNAJC5B, DNALI1, DNASE2, DNER, DNM3, DNMT3A, DOC2A, DOCK10, DOCK11,
DOCK3, DOCK5, DOCK8, DOK5, DOK7, DPP3, DPP4, DPY19L2P4, DPY19L3, DPY19L4, DPYSL2, DPYSL5, DRC1, DRC2, DRD1, DRD2, DSC2, DSC3, DSCAML1, DSCC1, DTX1, DTX3, DUOX1, DUOXA1, DUSP1,
DUSP12, DUSP13B, DUSP18, DUSP22, DUSP9, DYDC1, DYDC2, DYM, DYNC1I1, DYNLRB2, E2F3, EBF2, ECI1, ECRG4, EEF1AKMT2, EEF1DP3, EEIG2, EFCAB14, EFHC1, EFHD1, EFNA1, EFNA4, EFNB2, EFR3A, EGFEM1P,
EGFLAM, EGLN3, EGR2, EGR3, EGR4, EHD4, EID3, EIF2D, EIF3K, EIF4ENIF1, EIF5A2, ELAPOR1, ELAPOR2, ELOVL2, ELOVL4, ELP1, EMB, EMBP1, EMC7, EMC9, EMILIN1, EMILIN2, EML3, EML4, EML5,
EML6, ENG, ENGASE, ENHO, ENO4, ENOX1, ENPEP, ENPP4, ENPP5, ENTPD2, ENTPD7, ENTPD8, EOMES, EP400, EP400P1, EPB41L4A, EPB41L4A-AS1, EPB41L5, EPC2, EPHA3, EPHA4, EPHA6, EPHX2, EPHX4, EPO,
EPRS1, EPSTI1, EPX, ERBB4, ERC2, ERCC6L2, ERCC6L2-AS1, EREG, ERG, ERG28, ERGIC3, ERI2, ERICH3, ERICH5, ERICH6, ERICH6B, ERLIN1, ERLIN2, ERN2, ERVFRD-1, ERVMER34-1, ESM1, ESR2, ESRP1, ESX1,
ETFA, ETFDH, ETHE1, ETNK1, ETNK2, ETNPPL, ETS2, EVA1B, EVA1C, EVX2, EXD3, EXO5, EXOC7, EXOC8, EXOSC2, EXOSC3, EXOSC6, EYA4, EZH1, F11R, F2R, F3, F5, FA2H, FAAH,
FABP1, FAIM, FAM110C, FAM111B, FAM120A, FAM120A2P, FAM120B, FAM124A, FAM131A, FAM135B, FAM13C, FAM162B, FAM168A, FAM171B, FAM174B, FAM174C, FAM184B, FAM201A, FAM20A, FAM20C, FAM216A, FAM217B, FAM221B, FAM234A, FAM234B,
FAM241B, FAM3A, FAM3B, FAM47E-STBD1, FAM53A, FAM89A, FAM91A1, FANCI, FAS, FASTKD2, FAT2, FAU, FAXC, FAXDC2, FBLIM1, FBLN5, FBLN7, FBN1, FBXL13, FBXL21P, FBXL5, FBXO21, FBXO22, FBXO27, FBXO3,
FBXO32, FBXO4, FBXO42, FBXW11, FETUB, FEZF1, FEZF2, FGD4, FGF1, FGF10, FGF12, FGF14-IT1, FGF19, FGF20, FGF3, FGF4, FGFBP1, FGGY, FHIP1A, FHIP1B, FIGLA, FIGNL1, FITM1, FITM2, FKBP10,
FKBP11, FKBP15, FLJ30679, FLJ36777, FLJ41941, FLJ42393, FLT1, FLT3, FLYWCH2, FMN1, FNBP1, FNBP1L, FNBP4, FNDC1, FOLR3, FOS, FOXA1, FOXC1, FOXD3, FOXE1, FOXG1, FOXI2, FOXI3, FOXN1, FOXQ1,
FRAS1, FREY1, FRG1, FRMD3, FRMD4B, FRMPD1, FRMPD4, FRRS1L, FRZB, FSD1, FSD1L, FSIP2, FSTL4, FSTL5, FTCDNL1, FUCA2, FUT6, FUT9, FXYD6, FXYD6-FXYD2, FYB2, FYTTD1, FZD10, FZD3, FZD4,
FZD7, G0S2, GAB2, GABBR2, GABPB1, GABRA2, GABRA5, GABRB2, GABRE, GABRG3, GAD1, GADL1, GAL3ST1, GAL3ST3, GALC, GALE, GALNT12, GALNT16, GALNT3, GALNT6, GALNTL6, GALR1, GALR3, GAMT, GAN,
GANC, GAREM1, GAREM2, GARIN1B, GARIN2, GARS1, GAS1, GAS7, GATAD2A, GBGT1, GBX1, GBX2, GCC2, GCGR, GCNT1, GCOM1, GDAP1L1, GDF5, GDI2, GEMIN5, GEMIN7, GFI1B, GFRA3, GGACT, GGT5,
GGTA1P, GHR, GIPC2, GJA3, GJB1, GJB6, GJC2, GJD2, GJD3, GLB1L2, GLDC, GLDN, GLI3, GLIS3, GLOD4, GLP1R, GLRA3, GLS2, GLT1D1, GLYATL1, GMDS, GMPR2, GNA14, GNAL, GNAZ,
GNL3, GNMT, GNPNAT1, GNRH2, GOLGA1, GOLGA7, GOLM2, GOLT1A, GPAM, GPAT3, GPATCH4, GPC3, GPER1, GPM6B, GPR108, GPR12, GPR135, GPR137C, GPR157, GPR158, GPR160, GPR161, GPR176, GPR27, GPR35,
GPR6, GPR63, GPR83, GPRASP1, GPRC5B, GPRIN3, GRB2, GREB1L, GRHL2, GRHL3, GRIA4, GRIK3, GRIK4, GRIN3A, GRK3, GRM7, GRM8, GRTP1, GSAP, GSTM4, GSTO2, GSTP1, GSX1, GTF2H3, GTF2H5,
GTSE1, GTSE1-DT, GUCY1A2, GUCY1B2, GUSB, H1-0, H2AC11, H2AC16, H2AC8, H2BC11, H2BC5, H2BC8, H3C7, H4C12, H4C13, H4C2, HAAO, HABP4, HACD4, HADH, HAND1, HAPLN1, HAPSTR1, HAS2, HAUS4,
HAVCR1, HBM, HCAR1, HCG11, HCG25, HCG4, HCK, HCN1, HCN4, HDAC9, HDGFL3, HDHD3, HDHD5-AS1, HEATR3, HEBP1, HEBP2, HECA, HECTD4, HECW1, HENMT1, HERC1, HERC5, HERPUD1, HES6, HEXB,
HEXD, HEY1, HGD, HHAT, HHIP, HHIPL2, HIGD2B, HILPDA, HLCS, HLF, HMCES, HMGA1, HMGCS1, HMMR, HMSD, HNRNPA0, HNRNPL, HNRNPUL2, HNRNPUL2-BSCL2, HOGA1, HOMER2, HOOK1, HOXA13, HOXA2, HOXA6,
HOXA7, HOXB13, HOXC13, HOXD13, HOXD8, HPCAL4, HPGD, HPSE, HRH2, HRK, HS2ST1, HS3ST3A1, HS3ST3B1, HS3ST4, HS6ST3, HSBP1, HSBP1L1, HSD11B2, HSF2BP, HSPA12B, HSPA4L, HSPB6, HSPD1, HSPE1, HSPE1-MOB4,
HTR1D, HTR1E, HTR3A, HTR5A, HTR7, HTR7P1, HTRA4, HUNK, HYKK, IARS1, IBTK, ICAM5, IDH3B, IER5L, IFI27L1, IFI6, IFIH1, IFITM2, IFITM3, IFT22, IFT27, IGF2BP1, IGFBP2, IGFBPL1, IGSF11,
IGSF9, IGSF9B, IKBKB, IKZF4, IL10RA, IL12B, IL15, IL17RD, IL23A, IL24, IL27RA, IL7, ILDR2, IMMT, IMPA2, INF2, INPP1, INPP4B, INPP5E, INSR, INSYN2A, INTS15, INTS3, IPO4, IQGAP2,
IQSEC1, IRAK3, IRAK4, IRF6, IRF8, IRGC, IRS1, IRS4, IRX2-DT, IRX3, ISL1, ISM1, ITGA8, ITGAD, ITGAX, ITGB2, ITGB7, ITGBL1, ITIH1, ITIH5, ITM2B, ITPR1, ITSN2, IZUMO1, JAM3,
JHY, JMJD7, JMJD7-PLA2G4B, JMY, JPH1, JPH2, JRK, JTB, KANK1, KAT6A, KAT6B, KATNB1, KATNBL1, KAZN, KBTBD8, KCNA1, KCNA3, KCNA4, KCNB2, KCNC3, KCND1, KCNE3, KCNG1, KCNG3, KCNH1,
KCNH7, KCNIP4, KCNJ1, KCNJ3, KCNJ4, KCNJ5, KCNJ8, KCNK1, KCNK10, KCNK12, KCNK13, KCNK4, KCNMB4, KCNN2, KCNN3, KCNQ1, KCNQ2, KCNQ3, KCNQ4, KCNQ5, KCNS2, KCNS3, KCNV1, KCTD12, KCTD13,
KCTD19, KCTD2, KDR, KHDC3L, KHDRBS2, KIAA0040, KIAA0319, KIAA1217, KIAA1328, KICS2, KIF13A, KIF13B, KIF16B, KIF18B, KIF19, KIF1A, KIF20A, KIF21A, KIF23, KIF26B, KIF2C, KIF6, KIF7, KISS1, KL,
KLC3, KLHDC4, KLHL2, KLHL26, KLHL27, KLHL32, KLHL38, KLKB1, KLRC1, KNDC1, KNOP1, KRAS, KREMEN1, KRT17, KRT19P2, KRT85, KRTAP10-2, KRTAP2-1, KRTAP4-3, KRTAP4-6, KRTAP4-7, KRTAP4-8, KY, KYAT3, L2HGDH,
L3MBTL1, L3MBTL4, LACC1, LAMC2, LAMP3, LAMTOR4, LAYN, LBX2, LCA5L, LCMT1, LDHC, LEFTY1, LEFTY2, LEKR1, LEO1, LEPROTL1, LETM2, LFNG, LGALS9, LGALS9C, LGALSL, LGI2, LGR5, LHCGR, LHFPL3,
LHFPL5, LHX8, LIMCH1, LIMK2, LIN28A, LIN7C, LIN9, LINC00092, LINC00265, LINC00309, LINC00460, LINC00466, LINC00475, LINC00487, LINC00526, LINC00612, LINC00862, LINC01555, LINC01559, LINC02694, LINC02817, LINC02872, LINC02901, LINC02913, LIPA,
LMNTD1, LMNTD2, LMO3, LNPK, LOC100126784, LOC100128398, LOC100129316, LOC100130357, LOC100130987, LOC100131347, LOC100132111, LOC100132146, LOC100192426, LOC100287015, LOC100288974, LOC100505715, LOC100505795, LOC100506083, LOC100506178, LOC100506314, LOC100506368, LOC100506384, LOC100506895, LOC100507194, LOC100507564,
LOC145783, LOC151174, LOC151484, LOC200726, LOC221122, LOC283299, LOC283332, LOC283710, LOC284933, LOC284950, LOC285626, LOC285692, LOC286094, LOC286189, LOC339529, LOC339874, LOC344967, LOC374443, LOC375196, LOC389332, LOC392232, LOC400548, LOC401052, LOC440461, LOC554223,
LOC643201, LOC643387, LOC643923, LOC645434, LOC645513, LOC646268, LOC646999, LOC647323, LOC648987, LOC653160, LOC728613, LOC728739, LOC728752, LOC730101, LOC90834, LOXL2, LPAR2, LPAR3, LPAR5, LPIN1, LRFN2, LRFN5, LRGUK, LRMDA, LRP3,
LRR1, LRRC14B, LRRC25, LRRC34, LRRC36, LRRC71, LRRC75A, LRRC8B, LRRC8C, LRRK1, LRRN2, LRRTM1, LRRTM2, LSAMP, LSR, LTBP1, LUZP2, LVRN, LXN, LYL1, LYPD6, LYPD6B, LYSMD2, LZTFL1, LZTR1,
LZTS3, M1AP, MAB21L1, MACC1, MACF1, MACROD2, MAFA, MAGI1, MAGOH, MAIP1, MAMSTR, MANBA, MANEAL, MAP1LC3B2, MAP1LC3C, MAP2, MAP3K1, MAP3K5, MAP3K7CL, MAP4K5, MAP6, MAP6D1, MAP7D2, MAP7D3, MAPK10,
MAPK14, MAPK4, MAPK6, MAPK9, MAPRE3, MARCHF10, MARCHF11, MARK1, MARVELD3, MASP1, MAST2, MATN2, MATN3, MAX, MBD4, MBLAC1, MBOAT1, MBTPS1, MC3R, MCCD1, MCF2L, MCF2L2, MCHR2, MCM10, MCM4,
MCM6, MCMDC2, MCOLN1, MCOLN3, MCPH1, MCTP1, MDFIC, MDGA2, MDH1B, ME1, ME2, MED11, MED12, MED12L, MED18, MED19, MED9, MEFV, MEGF10, MEGF11, MEGF9, MEIOC, MEOX2, MEPE, METTL5,
MEX3B, MFSD1, MFSD2B, MFSD6, MGARP, MGAT2, MGAT4A, MGC2889, MGC72080, MGLL, MGMT, MIA3, MICAL1, MICOS10, MICOS10-NBL1, MIER3, MINAR1, MIR10B, MIR1236, MIR1247, MIR1258, MIR126, MIR1284, MIR132, MIR143,
MIR148A, MIR152, MIR153-1, MIR1908, MIR190A, MIR219A2, MIR23B, MIR2682, MIR296, MIR3125, MIR3136, MIR3148, MIR3165, MIR3197, MIR324, MIR34C, MIR3646, MIR3658, MIR3665, MIR3687-1, MIR3909, MIR3918, MIR3935, MIR3936, MIR4257,
MIR4277, MIR4292, MIR4322, MIR4420, MIR4462, MIR4468, MIR4480, MIR4482, MIR4483, MIR4513, MIR4515, MIR4520-1, MIR4520-2, MIR4531, MIR4645, MIR4648, MIR4655, MIR4667, MIR4687, MIR4691, MIR4707, MIR4711, MIR4738, MIR4739, MIR4750,
MIR4781, MIR4787, MIR4792, MIR484, MIR492, MIR570, MIR637, MIR760, MIR769, MIR9-1, MIRLET7G, MIS18A, MIS18BP1, MISO1, MIX23, MKI67, MKLN1, MKS1, MLF2, MLKL, MLYCD, MMACHC, MMP1, MMP15, MMP24,
MMP28, MOAP1, MOCS3, MOGAT1, MORC2, MORN2, MPHOSPH6, MPND, MPV17L, MRAP2, MRC2, MRGPRG, MRI1, MRPL16, MRPL24, MRPL32, MRPL37, MRPL4, MRPL40, MRPL46, MRPL48, MRPL49, MRPL53, MRPS11, MRPS6,
MRTFB, MSANTD2, MSH4, MSRA, MST1P2, MSX2P1, MT1A, MT1DP, MT1F, MT1G, MT3, MTARC1, MTF1, MTFR1L, MTFR2, MTHFS, MTMR7, MTNR1B, MTUS1, MTX3, MUC12, MVB12B, MXD1, MXI1, MXRA5,
MYBPC2, MYBPH, MYCNOS, MYLIP, MYLK3, MYO1D, MYO3A, MYO5A, MYO6, MYOCD, MYOD1, MYOM2, MYRIP, MYZAP, NAA16, NAA25, NAA30, NAA60, NAAA, NABP2, NADK2, NALCN, NALF2, NAP1L5, NAT16,
NAT8, NAV2-AS4, NBEA, NBPF1, NBR2, NCAPD2, NDE1, NDFIP1, NDNF, NDOR1, NDRG4, NDUFA6, NDUFAF1, NDUFV1, NEBL, NECAB1, NEDD8, NEDD8-MDP1, NEFL, NEIL3, NEK10, NEK2, NEK5, NEK7, NEK9,
NELL1, NETO2, NEURL1B, NEURL2, NEUROG1, NEUROG3, NEXMIF, NFAT5, NFATC1, NFX1, NFYB, NGF, NHLRC1, NHSL3, NIBAN1, NID1, NIF3L1, NIPAL1, NIPAL3, NIPSNAP3B, NIT2, NKAIN1, NKAIN2, NKAIN3, NKD1,
NKX2-1, NKX3-2, NKX6-1, NKX6-3, NLK, NLN, NLRC4, NLRP1, NLRP14, NMBR, NME6, NME9, NMRK2, NMU, NMUR1, NODAL, NOL4, NOP14, NOP9, NOS1AP, NOTO, NOVA2, NPAS1, NPAS2, NPAS3,
NPC1L1, NPFFR1, NPL, NPM2, NPNT, NPPB, NPY, NPY2R, NQO2, NR2F6, NRCAM, NRG1, NRG2, NRIP3, NRN1, NRP2, NRSN1, NRXN1, NSMCE4A, NSUN5, NT5C1A, NT5M, NTF3, NTNG1, NUB1,
NUDCD2, NUDT10, NUDT16, NUDT19, NUDT7, NUDT9, NUFIP1, NUP133, NUP210, NUP58, NWD2, NXPE3, NXPH2, OAS1, OAS2, OBP2B, OCA2, OCEL1, ODAPH, OLIG1, OPLAH, OPRM1, ORAI2, ORC2, OSBP2,
OSBPL11, OSBPL6, OSCP1, OSMR, OSR1, OTOP1, OTOP3, OTUD1, OTX2-AS1, OVOL2, OXCT1, OXGR1, P2RX5, P2RX5-TAX1BP3, P2RX6, P4HA3, PACS1, PACSIN1, PACSIN2, PAFAH2, PAGR1, PAIP2B, PAK5, PALB2, PALM,
PALM2AKAP2, PAMR1, PAPSS1, PAPSS2, PAQR3, PAQR9, PARD3B, PARD6G, PARP14, PARP15, PARP3, PARP9, PAX1, PAX7, PBK, PBRM1, PBX3, PBX4, PCCB, PCDH12, PCDH17, PCDH19, PCDH8, PCDHB1, PCDHGA11,
PCGF5, PCMTD2, PCNT, PCOLCE2, PCP2, PCP4L1, PCSK1, PCSK9, PCYOX1L, PDCD11, PDCD2L, PDE10A, PDE1B, PDE1C, PDE3A, PDGFB, PDGFC, PDGFD, PDHB, PDK1, PDK4, PDLIM3, PDSS2, PDXK, PDZD4,
PDZD8, PDZD9, PDZK1, PELI2, PENK, PER1, PEX11A, PEX11G, PEX5, PEX5L, PEX7, PF4V1, PFKFB3, PFKM, PGAM2, PGBD4, PGCKA1, PGGHG, PGM1, PHB1, PHF10, PHF24, PHLDA2, PHLDA3, PHLPP1,
PHOSPHO2, PHOSPHO2-KLHL23, PHOX2A, PHYH, PHYHD1, PHYHIPL, PHYKPL, PI4KB, PICK1, PID1, PIF1, PIGA, PIGB, PIGH, PIGM, PIGZ, PIK3AP1, PIK3R5, PIMREG, PINK1, PIP4K2A, PIP5K1B, PIP5KL1, PIPOX, PITPNM3,
PITX1, PITX3, PKD2, PKHD1, PKHD1L1, PKIA, PKMYT1, PKN3, PKP2, PLA2G3, PLA2G7, PLAC9, PLAGL1, PLBD1, PLCB1, PLCB2, PLCD4, PLCE1, PLCG2, PLCL1, PLCL2, PLD1, PLD5, PLEK2, PLEKHF1,
PLEKHG5, PLEKHG6, PLEKHH1, PLEKHH2, PLIN5, PLPP4, PLPP6, PLPPR1, PLPPR4, PLPPR5, PLXDC1, PLXDC2, PLXNA2, PMEL, PNMA2, PNMA8A, POC1A, PODXL, POFUT4, POGLUT2, POGLUT3, POLA2, POLB, POLE4, POLR2G,
POLR2J4, POLR2M, POLR3D, POM121L2, POMC, POMK, POPDC1, POPDC1-AS1, POU2AF3, POU4F2, POU6F1, PPARG, PPARGC1A, PPCS, PPDPF, PPFIA2, PPFIA4, PPFIBP2, PPID, PPIH, PPIL3, PPM1E, PPM1F, PPM1L, PPM1N,
PPP1R14C, PPP1R16B, PPP1R1B, PPP1R26, PPP1R3E, PPP2CA, PPP3CA-DT, PRXL2C, PVALEF, QTGAL, RAB5IF, RAMAC, RIGI, RIMOC1, RIPOR2, RIPOR3, RTL8A, RUBCN, S1PR3, SACK1B, SIRAL2, SLC60A1, SPACA9, SPEN-AS1, SPMIP4,
STN1, STUM, STYXL2, TAFA4, TAFA5, TEX44, TEX55, TMEM121B, TMEM266, TMEM272, TMEM94, TMT1A, TRMO, UQCC6, YJU2, ZNF22-AS1, ZNF875

Set: H3K4me1_H1 Derived Mesenchymal Stem Cells
